# epidermolysis bullosa dystrophica

Organism: Rattus norvegicus
Source: Alliance of Genome Resources disease annotations
Evidence codes: IEA electronic annotation

An epidermolysis bullosa that is characterized by formation of recurrent blisters secondary to minor trauma in the skin and mucosa, especially in the hands, feet, knees, and elbows, and has material basis in mutation in COL7A1 gene, which encodes a protein that assists assembly of type VII collagen.

Associated genes (4):
- Col7a1 (collagen type VII alpha 1 chain): implicated via orthology, IEA based on COL7A1 (Hsa)
- Igfbp3 (insulin-like growth factor binding protein 3): marker via orthology, IEA based on IGFBP3 (Hsa)
- Mmp1 (matrix metallopeptidase 1): implicated via orthology, IEA based on MMP1 (Hsa)
- Mmp1b (matrix metallopeptidase 1b (interstitial collagenase)): implicated via orthology, IEA based on MMP1 (Hsa)

Further genes annotated to more specific terms (1):
- Grip1 (glutamate receptor interacting protein 1)

Identifier: DOID:4959
Synonyms: dystrophic epidermolysis bullosa; dystrophic epidermolysis bullosas; EBR1; RDEB
Parent terms: is a epidermolysis bullosa; is a collagen disease
Child terms with annotated genes: recessive dystrophic epidermolysis bullosa (2); autosomal dominant dystrophic epidermolysis bullosa (1); pretibial dystrophic epidermolysis bullosa (1); transient bullous dermolysis of the newborn (1)
